Kinase: YES1 (YES proto-oncogene 1, Src family tyrosine kinase)
Species: Homo sapiens
Database: KEA3, Cheng.KSIN library
Content: kinase-substrate interactions compiled by Cheng and colleagues

Substrates (31):
ASAP3, CBL, CDK4, CDKN1B, CTTN, DPYSL2, ENO1, FYN, G3BP1, GSN, HLCS, HSPA8, MAPK1, MBNL3, MSN, NPM1, NUDT4, PKM, PRKAR1A, RAP1A, RELA, S100A11, SMAD4, SRXN1, TBC1D22A,
TRIM29, TXN, UBB, UBTD2, YWHAH, YWHAZ
